Gene list: body elongation variant WBPhenotype:0001478
Species: Caenorhabditis elegans
Database: WormEnrichr library Phenotypes WormBase 2018
Set type: genes associated with a phenotype

Genes (27):
rib-1, zoo-1, pyr-1, 21ur-6217, eps-8, 21ur-12336, smo-1, let-502, nhr-60, nhr-40, tni-1, dlg-1, ifb-1, spon-1, Y57G11C.t1, 21ur-2256, 21ur-7052, Y73B3A.3, 21ur-9109, 21ur-2705, rib-2, 21ur-6759, 21ur-14503, F10C1.15, let-413,
F12F6.20, let-805
